Pleural Mesothelioma
Homo sapiens, Harmonizome dataset DisGeNET Gene-Disease Associations

A Malignant mesothelioma originating from cells of the pleura (the thin layer of mesothelium lining the lungs). Pleural mesothelioma is the most common form of mesothelioma. (Human Phenotype Ontology, HP_0100002)

Link: https://www.disgenet.org/browser/0/1/0/C1377913
Set type: disease
Association: gene-disease associations curated from genetic association studies
Measurement: genetic association by data aggregation from genome-wide association and other genetic association studies

Genes (18):
MTAP CDKN2A ALK BAP1 KDM6B TNF CTLA4 CALB2 MSLN MBD2 WT1 SPP1 AQP1 EGFR TP53 ESR2 CXCR4 BST1
